# regulation of postsynaptic membrane neurotransmitter receptor levels

Organism: Sus scrofa
Source: Gene Ontology annotations
Aspect: biological process
Evidence codes: IBA biological aspect of ancestor; IEA electronic annotation

Any process that regulates the the local concentration of neurotransmitter receptor at the postsynaptic membrane.

Genes annotated directly: involved in, IEA (16):
ATG5, CACNG2, CPT1C, CTNND1, EPS8, FLOT2, GRID1, GRID2, GRID2IP, NRXN3, RAP2A, SLC9A6, SNX6, SST, STX4, TFRC

Genes annotated directly: involved in, IBA (6):
- CALY (calcyon neuron specific vesicular protein)
- DLG1 (discs large MAGUK scaffold protein 1)
- FRRS1L (ferric chelate reductase 1 like)
- INPP4A (inositol polyphosphate-4-phosphatase type I A)
- NSG1 (neuronal vesicle trafficking associated 1)
- NSG2 (neuronal vesicle trafficking associated 2)

Further genes annotated to more specific terms (23):
AP2B1 AP2M1 AP3M1 C1QL2 C1QL3 CACNG3 CACNG4 CACNG5 CACNG7 CACNG8 DLG2 ERBB2 ERBB4 ERBIN GRIP2 LGI1 LHFPL4 MYO6 NETO1 NETO2 RAB11A RAB8A SCRIB

Identifier: GO:0099072
Parent terms: is a regulation of biological quality
Child terms with annotated genes: postsynaptic neurotransmitter receptor internalization (5); neurotransmitter receptor transport to postsynaptic membrane (6); postsynaptic neurotransmitter receptor diffusion trapping (6); neurotransmitter receptor localization to postsynaptic specialization membrane (12)
